CBI_302, allen brain
Homo sapiens, Human Reference Atlas ASCT+B tables

Located in: gray matter of hindbrain
Organ: allen brain
References: Siletti, Kimberly et al. 2022. "Transcriptomic diversity of cell types across the adult human brain." bioRxiv. https://doi.org/10.1101/2022.10.12.511898; https://doi.org/10.1101/2022.10.12.511898

Gene markers (2):
CPLX4, RP11-265I24.1
